Gene list: r10 basal plate
Species: Mus musculus (genes given as human orthologs)
Database: Harmonizome dataset Allen Brain Atlas Adult Mouse Brain Tissue Gene Expression Profiles
Set type: tissue
Association: gene-tissue associations by differential expression of gene across tissues
Measurement: gene expression by in situ hybridization

High expression (1178):
SLC35H1, OTOG, LAMP1, NEK9, DENND5A, SRPRB, ABCB11, MTF2, NSMCE1, FKTN, CCDC47, STARD4, REEP5, NALF1, LGSN, SFN, PLK1, IKZF1, NPDC1, ARHGAP44, MRPL39, CLDN11, ATP6AP1, TOP2A, PIKFYVE,
CENPP, ZNF76, WDR74, SPEN, LY75, FGF13, GJA8, JUND, CDK5RAP1, SOX10, CYP26B1, TMEM160, SEMA4A, GEMIN4, PNPLA7, PTK7, CDKN2B, SFMBT2, CHURC1, SDR16C5, PDE4B, APP, ACSL5, CALCB, SACK1H,
ORC3, PLA2G10, SLC5A1, MIMS1, PDK3, BAZ2B, CREB3L1, SPRR1A, SLCO6A1, ZNF474, ADRA1D, PPP1R16A, ABCD4, ACTC1, KLHDC2, ZC2HC1A, APLNR, SLC12A8, INSIG1, CRADD, NPC1L1, RPH3AL, NTF4, COPS6, KXD1,
TULP4, ACTA2, AKAP6, GJC3, ZNF664, DDX39A, ECSIT, BPNT2, GCNT3, PLCXD2, PTPN18, UBE2G2, HDLBP, COPS5, UBE2O, VNN1, RIMS4, EEA1, RYR3, SLC16A10, METTL26, TNS2, BTBD1, ANLN, RBM3,
SRP72, CNOT6L, CCT8, POLR3A, UBA3, RERE, ASPN, GJB1, HES2, MSH6, ATP5F1A, RABL3, SIN3A, SPESP1, DHRS9, YARS1, FXR1, TROAP, BTF3L4, CTSW, CNIH3, SGO2, SLCO3A1, CCKAR, SCNN1G,
PSMB7, POU4F1, PTPRCAP, GMFB, SEC16B, AGPAT3, MOG, ENTREP1, FBXL9P, NFE2L2, LRRC10B, GRIN3B, KLHL14, FGF20, OR52L1, MORF4L1, KMO, GATAD1, SLC35B2, SFRP1, TRAF5, DLX5, TINAG, RFT1, RANBP1,
ABCC2, TAF1D, FAM76B, BMPR2, CRAT, TCF25, BDKRB2, TPD52L2, ATP10B, TSC22D1, DAPK2, RPS6, PHKG2, NOC3L, ANKRD46, SEC61G, RPAP1, C2CD2, TMEM163, ETV3, RPL8, ABHD11, TEX55, MAML3, TIMM22,
ANKRD33, PIH1D1, SRGAP3, STAT5A, SELENOV, CTBP1, PEX11B, COPS3, C1orf53, SOD1, IL20RA, CAVIN2, BCL2L11, MPP4, ADAMTS16, GALNT15, RAN, CNIH1, TGIF2LX, WNT8B, FGB, AKAP11, PNRC1, TTLL9, MOB3B,
SPRR3, RNF20, ZNRD2, EFNA3, STC1, UTP6, DCN, HSCB, LAG3, SULT4A1, UGP2, SNAP91, DMWD, PTF1A, UBR4, PRSS45P, TFAP2D, TMF1, NFKBIE, FRMD4B, TNFRSF21, ZNF567, YIPF1, LMO2, MPZ,
LRRC8E, SEPTIN7, ZNF408, ERCC8, DIP2A, TRAM2, ZNF358, SLC12A7, GPHN, RTKN, RAB26, IKBKB, GAB1, STIL, HECTD2, MLXIPL, FOXI1, DPYSL5, KLK6, GLT1D1, ZNF750, PSMC3, RASSF2, CAST, COX4I1,
SEMA3C, CRH, RIPPLY3, POU2F1, BTK, EEF2, APAF1, SLAMF9, CCDC32, GPX7, NIPAL4, SEMA4C, HMGA1, ZNF513, TCFL5, TGFB3, HEMK2, AGTR1, GNG11, UCK1, LMO4, BRDT, PTDSS1, RUNX1, TM6SF1,
PKIG, MRPS2, RARA, DHRS13, CNTN2, IL17RC, ABTB2, HES6, ATP6V0B, DNAJB7, SUCLA2, PSMB6, SHH, ZNF32, TNNI3, TMEM114, LAYN, KRT32, TMUB2, MAP4K4, HOXD4, FJX1, TSGA10, JKAMP, CDS2,
CCP110, MTBP, UBQLNL, CFP, AIFM2, NUDT15, FAM170B, TAF13, DNAJC3, FAM170A, MPZL2, OXA1L, FAM209B, CXCL3, BCL2L12, SLC35B4, G0S2, STAT3, IRAK1, TSC22D4, CFAP298, NRCAM, LGALS1, TRIB3, CTH,
MED8, ESS2, KCNG1, GPSM3, DCT, CXCL16, CDK5, SLC22A13, PADI2, DMXL1, MYB, CDC5L, LIPT2, SYNJ2BP, HADHA, TAAR2, GJD2, CSDE1, PLEKHM1, TRMT11, TRIM38, WEE2, TGM5, GCNT2, TPRKB,
CADPS, LMF1, PREB, C3orf52, FECH, PIGW, ATRX, SFRP2, CHODL, LETMD1, DPYSL4, KANSL2, EDIL3, BECN1, NDRG2, RAB11FIP5, MKI67, DAP3, KPNA1, CEP57, FAM217B, ADCY7, GYG1, LGALS9B, AQR,
ATG16L1, PTPRT, DNAJA1, SEMA5B, HAX1, PPP1R7, MAG, GAB3, TLE6, ZC3HAV1L, KANK1, RABEP2, GDI2, MTMR4, SLC27A4, DNMT3B, ABHD14A, KCNA7, MBD3, ADAM19, HSPB1, PREP, TESK1, ANO2, S100A16,
PFN4, LIG1, HOXA9, GATM, AIF1, STAT1, TJP1, PRUNE2, SEPHS1, CXCR2, DHRS7, KLF7, SLC38A1, BSND, KLHL15, KATNBL1, ZNF385B, ABCA7, SLC18A3, NDUFAF1, MOGAT1, PLAAT3, DRC10, TSPYL5, CER1,
ENY2, H1-8, HTR2A, ADTRP, SLC38A2, DPF2, MAP3K20, HSF4, NFATC2IP, KLHL24, ATP13A2, METTL22, TMEM97, FNDC11, CTDSPL, SLC25A25, RHOV, CCER1, EARS2, LSAMP, TRAK1, PDLIM2, NFYB, CDC42BPB, QKI,
SUPT3H, RBMX2, ST3GAL3, GSN, ATM, GFAP, A4GALT, ARRDC2, SNAPIN, ODF2L, SDR39U1, PGF, TRAPPC1, FAM120A, SGK2, CPXM2, VDR, ZNF503, GATA2, PLA2G4A, FSD1, MRPL32, SLCO5A1, UNC13C, AGBL1,
CEP164, LYRM9, BSG, ZFAND5, EVA1A, PYGO2, MRPL54, KDM2B, HCRTR2, H3C8, TBC1D9B, ELF4, UROD, FGFR2, NUFIP1, CAPN3, NLRP2, ADCY3, GABARAP, CCDC110, IGSF3, WDHD1, TRMT112, SLC5A7, COL6A2,
NCOA4, MCPH1, ACTA1, CPT1A, OLFM2, RIN2, USO1, VDAC3, EPB41L1, FLYWCH2, KANK2, ZNF518A, ASPDH, TBC1D23, PHAX, NOL3, UBFD1, FIMP1, RELB, PNMA5, CNGB3, JARID2, TSLIG1, ADRM1, SYNC,
CPAP, BRAP, ATP6V1C1, TCEANC2, EDDM3B, PGLYRP1, CHGA, DDR1, TBXA2R, WDR31, MCRIP2, OPTN, CDC50A, TSR3, USP14, STAG3, L3HYPDH, PLK3, CRYAB, PDPN, SINHCAF, UBASH3A, PRKN, ZNF251, FAM149A,
TMED4, WNT2B, AZIN2, CANT1, FNBP1, ESPL1, EMILIN2, IHO1, BACH2, NME2, LIG3, TADA2A, ETV6, FAM221A, TMT1A, HGH1, MDK, CFAP20, ELOVL1, PCYT2, SLC6A9, WASHC1, ADM, ELMOD3, RIMOC1,
CAMSAP3, CEP120, CNDP1, GALNT12, CSTB, SPOCK2, TMEM50B, WNT1, KDM4B, UBA2, LHX5, DNASE1L3, REEP1, CASKIN2, MYC, SPDL1, MRPL19, CTF1, OPN4, LIPE, NOX1, LOC101928991, MT-ND3, GPR37, GFI1B,
ZNF235, RUFY2, DAAM2, HLX, SLC38A12, FUT4, LRRC52, BBS7, C5AR1, LIN54, XCL1, LRRC34, JAM2, SPATA7, APOL6, ARG1, YWHAG, PSKH1, ATP6V1E1, TTLL12, OR6S1, ACADM, PYCR3, SCEL, RGS19,
HNF4A, SLC10A6, CMTM4, URGCP, HDHD3, CTRL, DNAH11, IQCF5, RRAGC, ITGA3, HMGCS2, BIN3, ITPR3, CLHC1, CLDN12, LSM14B, SNX32, RPL15, UTP15, ARHGEF10, EIF4ENIF1, DNAI3, GPN3, GBE1, ANO10,
ZNF341, LHX4, LPAR3, CLYBL, ABCA2, SLC25A31, TSSC4, TBC1D8B, ATG14, MORC3, CDK6, CATSPER3, DNMT3A, MFAP2, TADA3, SDHD, PLLP, TMEM62, FGGY, TLR5, OMG, PPARG, HS1BP3, SLC39A9, C3,
SPATA3, PALB2, DCSTAMP, CD46, MRPL4, ACTR2, ANGPTL1, MYBPC2, GSR, CASS4, TTLL6, LDLR, RPS16, IRF9, IFT54, DTNBP1, TUBB1, RPS4Y1, OSGIN1, CEPT1, PRDM10, FAM168B, CASP8AP2, OSTN, FRMPD1,
HPS4, ATP8B2, SETBP1, PRPF8, ATP2C2, HLF, TNIP3, TMEM220, PLD5, ADIPOR2, LCMT2, FGF19, DPH6, ACSL1, AIRE, PANX3, JUNB, MSN, LRRC49, KCP, DOK4, RIOK1, SHC3, LRRN4, PRR23A,
DBNL, SH3BGRL2, SLC35A5, KLHL12, ANKRD55, FRS3, GPRIN2, CIMAP1A, STMN4, ARMC7, TMEM204, MTCH1, ZFP41, PDGFD, IFT46, MMAA, HES7, BRD8, CTLA4, ARRB2, P2RY10, FTO, CPN2, IL21, RPL6,
GFER, SNAP47, DTX1, OGFOD3, SLC27A2, SACK1E, MAEA, TRIM24, DPM3, CBR3, FNDC3B, AKNA, TMC4, ST8SIA4, SNAPC4, ZMAT3, CCDC83, MDGA1, DKK4, RBM44, SUSD2, GNG3, EXOC5, RER1, GSPT2,
RYK, ANO9, PPIA, DNAAF5, MAN1B1, SAMD3, RTL8C, NDRG3, SCUBE2, TMEM11, SCARB1, VRTN, IGF2R, FZD8, SUGP2, PIK3CG, ALOX12, IFT88, MED4, SHQ1, OAZ2, PUDP, HARS2, CBX2, CHMP2A,
PTAFR, RND3, MARCHF5, IRAK3, SKP2, ATP5PB, MBP, MALL, MED12, PCYT1A, OLFM4, TTC27, SPOPL, NLRP12, RBM4B, MYBBP1A, NDUFB2, PADI1, FOLR2, CYBC1, NRG2, SLC38A9, NAA15, PPP6R3, EEFSEC,
PLET1, SH3PXD2B, SLC25A35, SELL, MGAT5B, C5orf63, MFSD6, RNF139, SLC1A2, MORN3, ABCA4, PRKCA, AKAP12, PANK4, POLR1C, HOXB13, ELAC2, PTX4, EPHX3, SNX22, CD1D, KCNE2, MRPS22, TTC39A, LRRIQ4,
YWHAB, LRRC15, VPS26C, SAXO1, SSPOP, DPP9, SRPK3, MTMR3, MYOM2, SLC2A5, HOXB6, MARCHF10, TRIM16, SRD5A3, NFAM1, PRSS42P, KCNA10, NUDT21, PRSS21, SAMD11, EIF3F, PLOD1, RPP14, SGK1, DENND3,
CCDC13, DNAJC27, MTRR, CRISPLD2, PSMA6, KCNA2, CCDC66, OCM, ITGB1, CCNDBP1, ERAS, REG3G, SNCG, SLC25A17, MARCHF8, MCM3, DNAJB12, SPATA20, ONECUT2, ADD2, SLC4A8, TXNDC8, MAST4, GAS1, TAT,
MRNIP, MMP15, PRSS56, UTP3, RBM38, CSK, SCNM1, ALPG, SAMHD1, RHBDF2, ZC2HC1C, PPP2R3C, PTAR1, UTS2, MIF, SLC10A5, RAB11FIP4, PPP1CA, CLASP1, PDHA1, EIF5, E4F1, GK5, TAS2R1, PTGER3,
BTD, SERINC5, TMBIM1, NYAP1, CD5L, SLC71A1, BDP1, PATE2, AGTR2, NMNAT2, STXBP1, BARX2, RIT1, M6PR, DCAF8, FAM178B, RUNDC1, CD80, MMP11, DDAH2, MOGAT2, LMO7, PKNOX1, ABHD10, S100B,
MRPL22, PAIP2, MTCL3, TCAF2, TMEFF1, CARHSP1, BIN1, BMPER, S100A10, TUBB4A, MYLK, BBC3, ACLY, BMPR1B, CYB5R1, ACP6, PDE1C, AQP9, RPL13A, CIAO1, WNT10B, EIF2S2, SZT2, MED18, ZC3H12C,
OR2T8, OSR2, CCDC43, RAD17, CD274, SLC25A5, BACE2, SELENOP, SPTA1, PRRX2, LEFTY1, RBM19, KCTD5, PPM1G, IL2RB, TMT1B, PKD1L3, SLC68A1, ETAA1, UNC93A, MAFG, PRR5, BEX3, PDE7A, MYO1D,
MYH7, FOSL1, AOX1, PCBP3, TIPARP, MMP19, ZC3H6, ADGRL2, ANXA2, SLC44A4, ARRDC1, BPIFA3, ZC3H8, FAIM, ZNF174, YRDC, HSPD1, NPVF, SASS6, KIF13A, ACYP2, SETD5, TEX28, STN1, MTAP,
HS6ST1, NRF1, CDR2, CENPL, SLCO2A1, EXTL3, IL17RD, DTL, TMEM63A, C21orf91, MR1, IPO13, SEZ6L2, PCOLCE, MROH6, LSM6, ACOT8, TBL1X, SPMAP2, TAGLN3, NAE1, EFHD1, GABRG1, CALHM4, COP1,
USP25, FBXO2, RRAS, MMP23B, NYAP2, CCNE2, TRPV1, PRDM9, NUCB1, CST11, HGS, ZNF502, KLRG2, WDR81, MSH5, SLC7A6OS, POU4F3, SLU7, AHNAK2, SEC24A, STK4, NSUN3, FSD2, RCL1, TXNIP,
B4GALNT2, LAT, GUCY1A2, IL20RB, EFR3B, TLN1, METTL18, FRRS1, MEIS3, MRPS18A, SEC16A, DAZAP2, F11, TRIM25, HMX3, GRAMD2A, PSAT1, TCTA, PHLDB1, ZNF648, CKAP2L, OSCP1, G6PD, PTPN14, ENDOG,
CYP1B1, GBA1, ISG15, PSMD11, P2RX6, ZDHHC18, UBXN11, PIEZO1, GPR108, TMEM43, DBT, DYNLT2B, PTS, EFCAB7, ACAD9, NUDCD1, SLC6A15, ADCY9, BTC, PEX5L, HLCS, MEN1, PWWP3B, PLXNA3, TBX10,
C1GALT1, MRPS35, RUSC2, ACER1, ADAMTS20, ASPA, STX7, ALG9, DNAJC5G, UNC119, PLAA, PMP22, SLC4A1, NDUFAF2, ARHGEF17, CLN8, TAS2R46, RSPO2, COA3, JUN, ZBTB35, XRN2, FHIT, TAS2R4, CCDC185,
PDCL, TFCP2, TNFRSF11B, GUCA1B, HYAL1, MPHOSPH8, GOLPH3L, EMC9, CYP4F8, PRNP, EPS8L3, OR8H1, ATRAID, NR3C2, TRIM28, MYPN, IDE, PPIP5K2, FANCE, MC3R, BEAN1, JAML, CMTM5, RASSF7, ARHGEF1,
ARHGDIG, TMPRSS5, DMBX1

Low expression (428):
CCDC89, MTO1, KDM3A, GIMAP6, MTARC1, RPL22, RNASE1, CDC42SE1, CCDC148, MB21D2, TACC3, RPE, MED25, TOGARAM2, TRIM6, CTU1, CD37, ARK2N, ARMCX6, EXT2, RNF141, THYN1, CES3, HECA, H2BC17,
RGS12, CMKLR2, BCL7A, B3GAT1, SUZ12, MACROH2A1, CBX7, MTA1, GRK6, RAC1, BBS9, ASGR2, ELK4, TMEM120A, JPH2, ACAD8, RPTOR, AVEN, PDE4DIP, MAP3K21, PSD3, ZFAND6, ACOT2, CDK5R2, ZFP28,
PUM2, ABCA8, ALOX5AP, KCTD12, INPP5D, SLC35G6, METTL25B, RSL1D1, CALHM2, HCFC2, ARHGEF5, OR9Q1, PTEN, EPHA10, NPEPPS, NAGLU, ADIPOQ, SH3D19, CPS1, LIPK, LUC7L3, USP4, BRK1, CPOX, IGFBP4,
FYRD1, MICOS13, RBM12, PKHD1, LRP1, H4C16, THOC1, DSN1, NUDT3, MIF4GD, CCDC125, INHA, INO80, PSMD14, CHPF2, GGA1, MARK3, PIP5K1C, KCNN4, RASSF10, TMEM222, SNX2, CD84, ARFGAP1, SORCS3,
SETD3, ADCY8, C3orf70, TMEM164, NR4A3, TCOF1, SNX30, IRF2, PXDN, FLOT1, OVGP1, MTA2, FKBP1A, LRP6, ENAM, TBC1D8, MRPS16, MXD4, CAVIN3, CST8, MYSM1, PRRT4, GRK4, CKAP4, SPRY2,
WDR83, TRIM7, PIK3R2, PAPOLG, APOH, TTC23L, CFAP97, PPP1R26, LBH, ANTXR2, SRSF10, SOX9, PCED1B, ATF7IP, DNAJC10, HSBP1, GRIN2C, SH2D5, BMP8A, SFI1, LHPP, B9D2, EN2, TEX9, CSNK1G1,
KCNIP3, RNF19A, ZNF236, CBX4, MAP4K1, CSRNP3, BCAP29, LAMC3, RRP7A, NUP107, RPS3, DRC1, KY, PDZRN4, SACK1G, ENOPH1, MRPL36, EIF4E2, SPMIP5, MOXD1, KDELR1, STAMBP, NONO, SAYSD1, PLEKHA4,
ATP5PD, MGAT4C, OOEP, MPP2, MEGF6, CHD8, KRT5, CFAP44, TRIM17, RSPH14, DNAJA3, SLC25A26, SMAP1, MNT, VSIG4, CDC23, FURIN, TBCB, SFRP5, SVEP1, TASOR, MRPL43, ARPC5L, BRINP1, IFIT2,
SHANK3, SERPINF2, CYBB, XPO6, LNX2, HNRNPDL, TM4SF5, MLLT1, TAF1A, DEF8, PPA2, PCNX1, TENT5A, RNF43, LARGE2, ITM2C, CYP4F12, DMRTB1, HAUS7, NABP1, ERLEC1, ADARB2, METTL16, ARG2, MAPKAPK5,
FZD7, PLAGL1, ANKRD42, TMEM86A, OAF, YME1L1, PRDM11, GIT2, VCF1, TMC5, FLCN, SDHAF2, SLC25A19, TBCCD1, ATP6V0D1, CGAS, CASP4, DDX41, CNOT9, TUBGCP5, NFKBIZ, ROM1, PRPF6, LRPAP1, CABP5,
CALR, PRDM16, TSPYL4, PNPLA3, KBTBD7, CDK5RAP3, IKBIP, PTPN6, MFAP3, PAK5, TNFRSF17, COBLL1, ARHGEF6, SRRT, ZNF436, TMEM167B, BRWD3, SIMC1, OR4K2, EHHADH, GRM4, DCAF13, TRAM1L1, SNX25, CROCC,
CSF3R, RPAIN, VASN, PARP6, MRPL16, CPPED1, KLF2, ETF1, AZGP1, MATR3, DDO, CD300E, NDUFA5, C6orf141, ARID4A, SEC22A, OLFML3, CARNMT1, DHRS7B, MSR1, SPTBN4, DGKH, CIMAP2, ACTG1, EPHA5,
MPHOSPH6, AEBP2, TMEM89, FAM20B, POLE, SLC29A3, MAP3K9, KCNK2, AGPAT5, KCTD11, SSC5D, CRIP3, PEX3, LRRC1, AMBRA1, SLC25A53, OIT3, RNF145, PSMA1, PSAP, ELAPOR1, SLC26A11, CNOT7, FANCD2, RDH5,
OSBPL11, PPP6R2, SETD2, MMP10, MLPH, SACK1C, SLC35E4, LDB2, HNRNPLL, COPZ1, HAUS5, RRH, SENP6, ITPRIPL2, MS4A2, ANXA6, YPEL2, ANKRD27, PCDHA7, MTCL1, FCHO1, CFAP410, RBM45, GPX8, PHF1,
MRI1, ELP6, OR9A2, ZBTB43, NOP2, PMVK, VPS9D1, CENPM, PIGS, MINDY2, ZNF407, PABIR1, JAK2, ELL, SMIM24, TPPP, MLST8, COPS7A, CHST1, TBPL2, MAFF, PSORS1C2, TM9SF3, MOGS, ARHGAP23,
ZEB1, PHF5A, LTAP1, CCDC166, KCNK16, MYO9A, RFC1, GZF1, BLK, CTCF, ALDH3A2, NPHP3, ZNF280D, SDC3, SLC25A23, CPLX3, MS4A5, CDK17, ZSWIM4, ZNF830, ZNF416, WHR1, UBR7, HOMER2, CD6,
GUCY2F, COL9A2, CIRBP, ARIH2, PCDH9, POMT1, LRRC2, PLCL2, CAVIN4, NXT1, DCLRE1A, C1orf185, ZGPAT, PIK3R1, H2AC25, EFHB, WDR36, CASK, TIMMDC1, RILP, MAF1, SFMBT1, ZBTB44, SH2D6, UBL7,
TMEM106B, TFDP1, NEUROD2
